Organism: Mus musculus
Source: Enrichr library MGI Mammalian Phenotype Level 4 2024
Set type: genes associated with a phenotype
Resource: http://www.informatics.jax.org/

Genes (49):
Dyrk2, Chuk, Wdr11, Ppib, Itgb2, Flnb, Dlx5, Csf1r, Crh, Col11a1, Fzd9, Lrp5, Pex7, Cebpb, Ebf1, Slc7a7, Mir140, Prtg, Atp6v1h, Ano6, Cilk1, Creb3l1, Lmna, Pex2, Dmp1,
Eif2ak3, Col12a1, Kdm6b, Col1a1, Tnni2, Esr1, Id4, Pax8, Alpl, Phex, Clec11a, Mbtps2, Isg15, Ifngr1, Drg2, Cyp27b1, Naca, Ifitm5, Acp2, Ccp110, Csf1, Hspg2, Pgap4, Slc13a4

Gene set: Decreased Bone Mineralization MP:0020137
